Relations of Homo sapiens YWHAB in curated interaction databases, through Pathway Commons (part 1 of 2)

YWHAB interacts with AAK1 (IntAct/BioGRID) [PMID 36931259]; AAR2 (BioGRID) [PMID 28515276]; AASS (IntAct/BioGRID) [PMID 36931259]; ABHD10 (DIP) [PMID 26455799]; ABI2 (IntAct/BioGRID) [PMID 28514442, 33961781]; ABL1 (IntAct/BioGRID/HPRD) [PMID 15696159, 16888623, 25852190, 28514442, 33961781, 35271311]; ABL2 (IntAct/BioGRID) [PMID 36931259]; ABLIM1 (IntAct/BioGRID) [PMID 24255178, 28514442, 33961781, 35271311, 36931259]; ACE2 (BioGRID) [PMID 36584595]; ACIN1 (IntAct) [PMID 15324660, 17353931]; ACTA2 (BioGRID) [PMID 22939629]; ACTB (BioGRID) [PMID 35831314]; ACTC1 (BioGRID) [PMID 30890647]; ACTG1 (BioGRID) [PMID 35831314]; ACTR1A (BioGRID) [PMID 35271311]; ACTR2 (BioGRID) [PMID 35271311]; ACTR3 (BioGRID) [PMID 35271311]; ADAM22 (IntAct/HPRD) [PMID 16868027, 18762889]; ADRM1 (BioGRID) [PMID 35831314]; AFAP1L1 (BioGRID) [PMID 33961781]; AFDN (IntAct/BioGRID/HPRD) [PMID 15324660, 17353931, 28514442, 33961781, 35271311, 36931259]; AGAP1 (IntAct/BioGRID) [PMID 28514442, 33961781]; AGAP2 (BioGRID) [PMID 30833542]; AGAP3 (IntAct/BioGRID) [PMID 24255178]; AGR2 (BioGRID) [PMID 30575818, 31436131].
YWHAB interacts with AHNAK2 (IntAct/BioGRID) [PMID 36931259]; AIFM1 (DIP) [PMID 26455799]; AKAP11 (IntAct/BioGRID) [PMID 36931259]; AKAP13 (IntAct/BioGRID/HPRD) [PMID 15229649, 15324660, 15691829, 17353931, 28514442, 33961781 and 2 more]; AKAP8 (IntAct/BioGRID) [PMID 36931259]; AKAP9 (IntAct/BioGRID) [PMID 36931259]; AKT1S1 (IntAct/BioGRID) [PMID 18372248, 24255178, 28514442, 33961781, 36931259]; ALDH2 (BioGRID) [PMID 31536960]; ALS2 (IntAct/BioGRID/HPRD) [PMID 15324660, 17353931, 28514442, 32814053, 33961781, 35271311 and 1 more]; AMOT (IntAct/BioGRID) [PMID 36931259]; AMOTL2 (IntAct/BioGRID) [PMID 28514442, 33961781]; AMPD2 (IntAct/BioGRID) [PMID 24255178, 36931259]; ANKRD17 (IntAct/BioGRID) [PMID 36931259]; ANKRD26 (IntAct/BioGRID) [PMID 36931259]; ANKRD34A (BioGRID) [PMID 35271311]; ANKRD55 (BioGRID) [PMID 31620119]; ANKS1A (IntAct/BioGRID) [PMID 24255178, 28514442, 33961781, 35271311, 36931259]; ANXA13 (BioGRID) [PMID 36931259]; AP5Z1 (IntAct) [PMID 15324660]; APC (IntAct/BioGRID) [PMID 28514442, 33961781, 35271311, 36931259]; APP (IntAct/BioGRID) [PMID 21832049, 32814053]; APPL1 (BioGRID) [PMID 35271311]; ARAF (IntAct/BioGRID) [PMID 24255178, 25852190, 29777862, 31980649, 32707033, 35271311 and 1 more]; ARAP2 (IntAct/BioGRID) [PMID 36931259]; ARF4 (IntAct/BioGRID) [PMID 36931259].
YWHAB interacts with ARHGAP19 (IntAct/BioGRID) [PMID 28514442, 33961781]; ARHGAP21 (IntAct/BioGRID) [PMID 28514442, 33961781, 35271311, 36931259]; ARHGAP23 (IntAct/BioGRID) [PMID 28514442, 33961781]; ARHGAP32 (IntAct/BioGRID) [PMID 28514442, 33961781, 35271311, 36931259]; ARHGEF16 (IntAct/BioGRID) [PMID 28514442, 33961781, 36931259]; ARHGEF17 (IntAct/BioGRID) [PMID 28514442, 33961781, 36931259]; ARHGEF2 (IntAct/BioGRID) [PMID 24255178, 28514442, 33961781, 36931259]; ARHGEF28 (IntAct/BioGRID) [PMID 36931259]; ARHGEF4 (IntAct/BioGRID) [PMID 36931259]; ARHGEF5 (IntAct/BioGRID) [PMID 36931259]; ARL1 (BioGRID) [PMID 35271311]; ARL14EP (BioGRID) [PMID 35271311]; ARL2 (BioGRID) [PMID 35271311]; ARL2BP (DIP/BioGRID) [PMID 26455799, 35271311]; ARL3 (IntAct/DIP/BioGRID) [PMID 26455799, 35271311]; ARL6IP5 (BioGRID) [PMID 35271311]; ARL6IP6 (BioGRID) [PMID 35271311]; ARL8A (BioGRID) [PMID 35271311]; ARL8B (BioGRID) [PMID 35271311]; ARPC1A (BioGRID) [PMID 35271311]; ARPC2 (BioGRID) [PMID 35271311]; ARPC3 (BioGRID) [PMID 35271311]; ARRB1 (IntAct/BioGRID) [PMID 17620599]; ARRB2 (IntAct/BioGRID) [PMID 17620599]; ATAT1 (IntAct/BioGRID) [PMID 28514442, 33961781].
YWHAB interacts with ATF2 (IntAct/BioGRID) [PMID 22304920]; ATG13 (BioGRID) [PMID 35271311]; ATG16L1 (BioGRID) [PMID 30196744]; ATG4B (BioGRID) [PMID 22939629]; ATG9A (IntAct/BioGRID) [PMID 28514442, 33961781]; ATL2 (BioGRID) [PMID 35271311]; ATL3 (BioGRID) [PMID 35271311]; ATP5F1A (IntAct/BioGRID/HPRD) [PMID 15324660]; ATXN1 (IntAct/BioGRID) [PMID 25959826, 32814053, 36931259]; ATXN2L (IntAct/BioGRID) [PMID 36931259]; AXL (BioGRID) [PMID 36736316]; BAD (IntAct/BioGRID/HPRD) [PMID 9369453, 11697890, 21900206, 24255178, 28514442, 31980649 and 2 more]; BAG1 (BioGRID) [PMID 34428256]; BAG3 (BioGRID) [PMID 23824909]; BAIAP2 (IntAct/BioGRID) [PMID 24255178, 28514442, 33961781, 35271311, 36931259]; BAIAP2L1 (BioGRID) [PMID 35271311]; BAP1 (BioGRID) [PMID 29686263, 35446349]; BASP1 (BioGRID) [PMID 24981860]; BAX (BioGRID) [PMID 22785534]; BCAR1 (IntAct/BioGRID) [PMID 35271311, 36931259]; BCCIP (BioGRID) [PMID 22863883, 35831314]; BCL2L11 (IntAct/BioGRID/HPRD) [PMID 16282323]; BCR (IntAct/BioGRID/HPRD) [PMID 16045749, 28514442, 33961781, 36736316, 36931259]; BECN1 (IntAct/BioGRID) [PMID 28514442, 33961781]; BID (IntAct/HPRD) [PMID 12871587].
YWHAB interacts with BIN1 (BioGRID) [PMID 35271311]; BLTP3B (IntAct/BioGRID) [PMID 24255178, 35271311, 36931259]; BMI1 (IntAct) [PMID 34316702]; BORCS5 (IntAct/BioGRID) [PMID 36931259]; BRAF (BIND/IntAct/BioGRID/HPRD) [PMID 10931830, 12620389, 15324660, 17353931, 24255178, 27034005 and 7 more]; BRD1 (IntAct/BioGRID) [PMID 27142060, 36931259]; BTF3 (BioGRID) [PMID 33644029]; BTRC (BioGRID) [PMID 25900982]; C12orf57 (BioGRID) [PMID 35271311]; C1QBP (IntAct/BioGRID/HPRD) [PMID 15324660, 31536960]; C6orf132 (IntAct/BioGRID) [PMID 36931259]; CALM1 (BioGRID) [PMID 24981860, 35271311]; CALM2 (BioGRID) [PMID 24981860, 35271311]; CALM3 (BioGRID) [PMID 24981860, 35271311]; CAMK2A (BioGRID) [PMID 12619878]; CAMK2B (BioGRID) [PMID 12619878]; CAMK2G (BioGRID) [PMID 35271311]; CAMKK1 (IntAct/BioGRID) [PMID 24255178, 32707033]; CAMSAP1 (IntAct/BioGRID) [PMID 36931259]; CAMSAP2 (IntAct/BioGRID) [PMID 28514442, 33961781, 35271311, 36931259]; CAMSAP3 (IntAct/BioGRID) [PMID 35271311, 36931259]; CAPZA1 (BioGRID) [PMID 22863883]; CAPZB (BioGRID) [PMID 35271311]; CARMIL2 (IntAct/BioGRID) [PMID 36931259]; CASC3 (IntAct/BioGRID) [PMID 36931259].
YWHAB interacts with CBARP (IntAct/BioGRID) [PMID 28514442, 33961781, 36931259]; CBL (BIND/IntAct/BioGRID/HPRD) [PMID 9367879, 11157475, 11697890, 19380743, 24255178, 28514442 and 2 more]; CBX4 (IntAct/BioGRID) [PMID 21282530, 22078878, 36931259]; CBY1 (IntAct/BioGRID) [PMID 28514442, 33961781]; CCDC18 (IntAct/BioGRID) [PMID 36931259]; CCDC6 (IntAct/BioGRID) [PMID 24255178, 28514442, 33961781, 36931259]; CCDC61 (IntAct) [PMID 31789463]; CCDC85C (IntAct/BioGRID) [PMID 36931259]; CCDC88A (IntAct/BioGRID) [PMID 28514442, 33961781, 35271311, 36931259]; CCDC88C (IntAct/BioGRID) [PMID 36931259]; CCNF (BioGRID) [PMID 33729478, 36114006]; CCNY (BioGRID) [PMID 35271311]; CCP110 (IntAct/BioGRID) [PMID 35271311, 36931259]; CCSER1 (IntAct/BioGRID) [PMID 36931259]; CCSER2 (IntAct/BioGRID) [PMID 36931259]; CD274 (BioGRID) [PMID 32941674]; CD74 (IntAct/BioGRID) [PMID 30833792]; CDC14A (IntAct/BioGRID) [PMID 36931259]; CDC25A (BIND/IntAct/DIP/BioGRID/HPRD) [PMID 7644510, 27432908, 28330616, 28675297]; CDC25B (BIND/IntAct/DIP/BioGRID/HPRD) [PMID 7644510, 10713667, 12871587, 15173315, 16672277, 21558810 and 5 more]; CDC25C (IntAct/DIP/BioGRID/HPRD) [PMID 10681541, 11313932, 12937170, 15284440, 15791647, 16205633 and 9 more]; CDC37 (BioGRID) [PMID 35831314]; CDC42BPA (IntAct/BioGRID) [PMID 36931259]; CDC42EP1 (IntAct/BioGRID) [PMID 24255178, 36931259]; CDC73 (BioGRID) [PMID 27462432].
YWHAB interacts with CDH1 (BioGRID) [PMID 25468996]; CDK11B (BIND/BioGRID/HPRD) [PMID 15883043]; CDK14 (IntAct/BioGRID/HPRD) [PMID 16775625, 36931259]; CDK16 (IntAct/BioGRID) [PMID 24255178, 32707033, 35271311]; CDK17 (IntAct/BioGRID) [PMID 24255178, 28514442, 33961781, 35271311, 36931259]; CDK18 (IntAct/BioGRID) [PMID 24255178, 33961781, 35271311, 36931259]; CDK3 (BioGRID) [PMID 36736316]; CDK7 (BioGRID) [PMID 36042349]; CDKN1B (IntAct/BioGRID/HPRD) [PMID 15057270]; CDKN2A (IntAct/BioGRID) [PMID 36931259]; CDR2 (IntAct/BioGRID) [PMID 35271311, 36931259]; CDR2L (IntAct/BioGRID) [PMID 33961781, 36931259]; CENPE (BioGRID) [PMID 35271311]; CENPJ (IntAct/BioGRID) [PMID 26496610, 35271311]; CEP112 (IntAct/BioGRID) [PMID 28514442, 33961781, 35271311, 36931259]; CEP131 (IntAct/BioGRID) [PMID 24255178, 35271311, 36931259]; CEP162 (IntAct/BioGRID) [PMID 36931259]; CEP170 (IntAct/BioGRID) [PMID 24255178, 35271311, 36931259]; CEP170B (IntAct/BioGRID) [PMID 24255178, 35271311, 36931259]; CEP192 (IntAct/BioGRID) [PMID 36931259]; CEP350 (IntAct/BioGRID) [PMID 36931259]; CEP55 (BioGRID) [PMID 35271311]; CEP63 (IntAct) [PMID 35709258]; CEP85L (IntAct/BioGRID) [PMID 35271311, 36931259]; CEP89 (IntAct/BioGRID) [PMID 28514442, 33961781, 36931259].
YWHAB interacts with CEP95 (IntAct/BioGRID) [PMID 28514442, 33961781, 36931259]; CFAP36 (DIP) [PMID 26455799]; CFAP410 (IntAct/BioGRID) [PMID 28514442, 33961781, 35271311]; CFTR (IntAct/BioGRID) [PMID 26618866, 29924966, 36012204]; CGN (IntAct/BioGRID) [PMID 17353931, 28514442, 33961781, 36931259]; CGNL1 (IntAct/BioGRID) [PMID 28514442, 33961781, 36931259]; CHAF1A (IntAct/BioGRID) [PMID 21209461, 28514442, 33961781, 35271311]; CHAF1B (BioGRID) [PMID 35271311]; CHEK1 (IntAct/BioGRID) [PMID 20639859, 35271311]; CHMP4B (BioGRID) [PMID 31586073]; CHMP4C (BioGRID) [PMID 31586073]; CHORDC1 (IntAct/BioGRID) [PMID 26496610]; CIC (IntAct/BioGRID) [PMID 28514442, 29844126, 33961781, 36931259]; CLASP1 (IntAct/BioGRID) [PMID 24255178, 28514442, 33961781, 35271311, 36931259]; CLASP2 (IntAct/BioGRID) [PMID 24255178, 28514442, 33961781, 35271311, 36931259]; CLK2 (IntAct/BioGRID) [PMID 28514442, 33294266, 33961781]; CLK3 (IntAct/BioGRID) [PMID 28514442, 33961781]; CLTC (BioGRID) [PMID 35831314]; CNKSR1 (HPRD) [PMID 15324660]; CNKSR3 (IntAct/BioGRID) [PMID 36931259]; CNOT4 (IntAct/BioGRID) [PMID 36931259]; CNTLN (BioGRID) [PMID 35271311]; COBLL1 (IntAct/BioGRID) [PMID 28514442, 33961781, 36931259]; COP1 (BioGRID) [PMID 21135113]; CPSF6 (BioGRID) [PMID 35831314].
YWHAB interacts with CREB1 (IntAct) [PMID 18626018]; CRNKL1 (IntAct) [PMID 17353931]; CRTC1 (IntAct/BioGRID) [PMID 28514442, 33961781, 35271311, 36931259]; CRTC2 (BIND/IntAct/BioGRID/HPRD) [PMID 15324660, 15454081, 24255178, 28514442, 33961781, 35271311 and 1 more]; CRTC3 (IntAct/BioGRID) [PMID 24255178, 28514442, 33961781, 35271311, 36931259]; CRY1 (BioGRID) [PMID 25756610]; CS (BioGRID) [PMID 31536960]; CSK (IntAct/BioGRID) [PMID 31980649]; CSNK1E (IntAct/BioGRID) [PMID 36931259]; CSNK2A1 (IntAct/BioGRID/HPRD) [PMID 15324660, 17353931, 35271311]; CSNK2A2 (BioGRID) [PMID 35271311]; CTNND1 (IntAct/BioGRID) [PMID 36931259]; CTPS1 (IntAct) [PMID 17353931]; CTPS2 (BioGRID) [PMID 35831314]; CTR9 (BioGRID) [PMID 35271311]; CTTN (IntAct) [PMID 20363754]; CUL3 (IntAct/BioGRID) [PMID 21145461]; CUL7 (BioGRID) [PMID 24711643, 31343991]; CWC22 (IntAct) [PMID 17353931]; CWF19L1 (BioGRID) [PMID 35271311]; CYFIP1 (BioGRID) [PMID 35271311]; CYFIP2 (IntAct/BioGRID) [PMID 24255178, 35831314]; CYLD (IntAct/BioGRID) [PMID 24255178, 27591049, 35271311, 36931259]; DAB2IP (IntAct/BioGRID) [PMID 28514442, 33961781, 35271311]; DACT1 (IntAct/BioGRID) [PMID 21262972].
YWHAB interacts with DAPK1 (HPRD) [PMID 12911633]; DAPK3 (IntAct/BioGRID) [PMID 36931259]; DCAF7 (IntAct/BioGRID) [PMID 24255178]; DCLK1 (IntAct/BioGRID) [PMID 36931259]; DCLK2 (IntAct/BioGRID) [PMID 32707033]; DCP1A (IntAct/BioGRID) [PMID 35271311, 36931259]; DCP1B (BioGRID) [PMID 35271311]; DCTN1 (BioGRID) [PMID 35271311]; DCUN1D1 (IntAct/BioGRID) [PMID 21145461]; DDIT4 (BioGRID) [PMID 18198340]; DDX24 (BioGRID) [PMID 35864588]; DDX6 (IntAct/BioGRID) [PMID 24255178]; DENND1A (IntAct/BioGRID) [PMID 24255178, 36931259]; DENND1B (IntAct/BioGRID) [PMID 36931259]; DENND2B (IntAct/BioGRID) [PMID 36931259]; DENND2C (IntAct/BioGRID) [PMID 28514442, 33961781]; DENND4A (IntAct/BioGRID) [PMID 15324660, 17353931, 24255178, 28514442, 33961781, 35271311 and 1 more]; DENND4C (IntAct/BioGRID) [PMID 24255178, 28514442, 33961781, 35271311, 36931259]; DFFA (IntAct) [PMID 17353931]; DHPS (BIND) [PMID 7644510]; DHX15 (IntAct/BioGRID/HPRD) [PMID 15324660]; DIAPH1 (BIND) [PMID 15883043]; DISC1 (IntAct) [PMID 31413325]; DLD (IntAct/BioGRID) [PMID 29128334]; DLG5 (IntAct/BioGRID) [PMID 28514442, 33961781, 35271311].
YWHAB interacts with DMTN (IntAct/BioGRID) [PMID 24255178, 28514442, 33961781, 36931259]; DMWD (IntAct/BioGRID) [PMID 28514442, 33961781]; DNAAF9 (DIP) [PMID 26455799]; DNAJC5 (BioGRID) [PMID 31536960]; DNM1L (IntAct/BioGRID) [PMID 29128334, 36931259]; DNMBP (IntAct/BioGRID) [PMID 36931259]; DOCK11 (IntAct/BioGRID) [PMID 24255178, 28514442, 33961781, 35271311, 36931259]; DOCK4 (IntAct/BioGRID) [PMID 15324660]; DOCK7 (IntAct/BioGRID) [PMID 35271311, 36931259]; DOCK9 (IntAct/BioGRID) [PMID 28514442, 33961781]; DOT1L (BioGRID) [PMID 35850772]; DPP8 (IntAct/BioGRID) [PMID 36931259]; DSC2 (IntAct/BioGRID) [PMID 36931259]; DSG2 (IntAct/BioGRID) [PMID 36931259]; DST (IntAct/BioGRID) [PMID 36931259]; DTL (BioGRID) [PMID 25154416]; DUSP16 (IntAct/BioGRID) [PMID 27432908, 28330616, 28675297]; DVL2 (BioGRID) [PMID 36398662]; DYNC1H1 (BioGRID) [PMID 35271311]; DYNC1LI1 (BioGRID) [PMID 35271311]; DYRK1A (IntAct/BioGRID/HPRD) [PMID 17229891, 17353931, 30773093, 36931259]; DZIP1 (IntAct/BioGRID) [PMID 36931259]; E2F8 (IntAct/BioGRID) [PMID 36931259]; ECT2 (BioGRID) [PMID 22990118]; EDC3 (IntAct/BioGRID/HPRD) [PMID 15324660, 17353931, 24255178, 35271311, 36931259].
YWHAB interacts with EFTUD2 (IntAct/BioGRID) [PMID 17353931, 28515276]; EGFR (IntAct/BioGRID) [PMID 24658140, 25402006, 31980649]; EGLN3 (BioGRID) [PMID 26972000]; EIF4B (IntAct/BioGRID) [PMID 36931259]; EIF4E2 (IntAct/BioGRID) [PMID 24255178, 35271311]; EIF4G1 (BioGRID) [PMID 35831314]; EIF6 (BioGRID) [PMID 24981860]; ELAVL1 (BioGRID) [PMID 19322201]; EMC1 (IntAct/BioGRID) [PMID 36931259]; EMD (BioGRID) [PMID 17620012]; EML3 (IntAct/BioGRID) [PMID 28514442, 33961781]; ENO1 (BioGRID) [PMID 31536960]; ENTREP1 (IntAct/BioGRID) [PMID 28514442]; EPB41 (HPRD) [PMID 16368544]; EPB41L1 (IntAct/BioGRID/HPRD) [PMID 16368544, 28514442, 33961781]; EPB41L2 (IntAct/BioGRID) [PMID 17353931, 36931259]; EPB41L3 (IntAct/BioGRID/HPRD) [PMID 11996670, 15324660, 17353931, 24255178, 24366813, 36931259]; EPB41L5 (IntAct/BioGRID) [PMID 36931259]; EPN2 (IntAct/BioGRID) [PMID 28514442, 33961781]; ERBIN (IntAct/BioGRID) [PMID 36931259]; ERC1 (IntAct/BioGRID) [PMID 28514442, 33961781, 35271311, 36931259]; ERRFI1 (BioGRID) [PMID 20351267]; ESR1 (BioGRID) [PMID 23403292]; ESR2 (BioGRID) [PMID 29509190]; ESYT1 (BioGRID) [PMID 35271311].
YWHAB interacts with ESYT2 (BioGRID) [PMID 35271311]; EXO1 (IntAct/BioGRID) [PMID 21533173, 22222486, 24255178, 35271311, 36931259]; EXPH5 (IntAct/BioGRID) [PMID 36931259]; EZH2 (BioGRID) [PMID 36517590]; FAM117A (IntAct/BioGRID) [PMID 28514442, 33961781, 36931259]; FAM117B (IntAct/BioGRID) [PMID 28514442, 33961781, 36931259]; FAM131B (BioGRID) [PMID 15324660, 33961781, 36931259]; FAM13A (IntAct/BioGRID) [PMID 28514442, 31900205, 33961781]; FAM163A (IntAct/BioGRID) [PMID 28514442, 33961781]; FAM171A1 (IntAct/BioGRID) [PMID 36931259]; FAM171A2 (IntAct/BioGRID) [PMID 36931259]; FAM53B (IntAct/BioGRID) [PMID 28514442, 33961781]; FAM53C (IntAct/BioGRID) [PMID 28514442, 33961781, 35271311, 36931259]; FAM83B (IntAct/BioGRID) [PMID 24255178, 35271311, 36931259]; FAM83G (IntAct/BioGRID) [PMID 28514442, 33961781, 35271311]; FAM83H (IntAct/BioGRID) [PMID 36931259]; FAM86C1P (BioGRID) [PMID 33961781]; FANCD2 (BioGRID) [PMID 31180492]; FBXO45 (BioGRID) [PMID 35271311]; FBXW11 (BioGRID) [PMID 25900982]; FBXW7 (BioGRID) [PMID 33658012]; FER (HPRD) [PMID 15324660]; FGD6 (IntAct/BioGRID) [PMID 28514442, 33961781, 36931259]; FGFR1 (BioGRID) [PMID 36736316]; FGFR2 (BioGRID) [PMID 36736316].
YWHAB interacts with FGFR3 (BioGRID) [PMID 36736316]; FGFR4 (BioGRID) [PMID 36736316]; FH (BioGRID) [PMID 31536960]; FN1 (IntAct/BioGRID) [PMID 19738201]; FOS (IntAct) [PMID 20195357]; FOXA1 (BioGRID) [PMID 27926873]; FOXK1 (IntAct/BioGRID) [PMID 17353931, 26344197, 28514442, 33961781, 35271311, 36931259]; FOXO1 (IntAct/BioGRID) [PMID 16919273, 28514442, 33961781, 35271311, 36931259]; FOXO3 (IntAct/BioGRID) [PMID 20562859, 24255178, 28514442, 33961781, 35271311, 36931259]; FOXO4 (IntAct/BioGRID) [PMID 28514442, 33961781]; FOXO6 (IntAct/BioGRID) [PMID 28514442, 33961781]; FRMD5 (IntAct/BioGRID) [PMID 24366813]; FRMD6 (IntAct/BioGRID/HPRD) [PMID 15324660, 17353931, 24366813, 28514442, 33961781, 36931259]; FRYL (IntAct/BioGRID) [PMID 15324660, 17353931, 28514442, 33961781, 35271311, 36931259]; G3BP1 (BioGRID) [PMID 26777405, 35831314]; G6PD (BioGRID) [PMID 22863883]; GAB1 (IntAct/BioGRID) [PMID 36931259]; GAB2 (IntAct/BioGRID) [PMID 19172738, 28514442, 33961781, 36931259]; GABARAPL1 (IntAct) [PMID 20562859]; GAPVD1 (IntAct/BioGRID) [PMID 15324660, 17353931, 24255178, 26344197, 28514442, 33961781 and 1 more]; GARRE1 (IntAct/BioGRID) [PMID 24255178, 35271311, 36931259]; GBF1 (IntAct/BioGRID) [PMID 17353931, 24255178, 35271311, 36931259]; GCC2 (BioGRID) [PMID 35271311]; GEM (IntAct/BioGRID/HPRD) [PMID 14701738, 30833792]; GGH (BioGRID) [PMID 24981860].
YWHAB interacts with GIGYF1 (IntAct/BioGRID) [PMID 24255178, 35271311]; GIGYF2 (IntAct/BioGRID) [PMID 24255178, 35271311]; GLCCI1 (IntAct/BioGRID) [PMID 28514442, 33961781, 35271311]; GNS (BioGRID) [PMID 35831314]; GP1BA (IntAct) [PMID 19558434]; GPBP1L1 (IntAct/BioGRID) [PMID 28514442, 33961781]; GPR15 (BIND/BioGRID) [PMID 16155591, 23772394]; GPRASP2 (BioGRID) [PMID 35271311]; GPSM3 (BioGRID) [PMID 33961781]; GRB2 (IntAct/BioGRID) [PMID 21706016, 31980649]; GRID2IP (IntAct/BioGRID) [PMID 28514442, 33961781]; GRIP1 (IntAct/BioGRID) [PMID 24255178, 28514442, 33961781, 35271311, 36931259]; GRK5 (BioGRID) [PMID 22952844]; GRP (IntAct) [PMID 17965023]; GSK3A (BioGRID) [PMID 27684187, 36736316]; GSK3B (BioGRID) [PMID 36736316]; GSS (BioGRID) [PMID 22863883]; GSTP1 (BioGRID) [PMID 31536960]; H2AC4 (BioGRID) [PMID 27248496]; H2AC8 (BioGRID) [PMID 27248496]; H2AX (IntAct/BioGRID) [PMID 20000738]; H2BC10 (IntAct/BioGRID) [PMID 25281560]; H2BC3 (BioGRID) [PMID 27248496]; H2BC4 (IntAct/BioGRID) [PMID 25281560]; H2BC6 (IntAct/BioGRID) [PMID 25281560].
YWHAB interacts with H2BC7 (IntAct/BioGRID) [PMID 25281560]; H2BC8 (IntAct/BioGRID) [PMID 25281560]; H3C1 (BioGRID) [PMID 16246723, 25330109]; H3C10 (BioGRID) [PMID 16246723, 25330109]; H3C11 (BioGRID) [PMID 16246723, 25330109]; H3C12 (BioGRID) [PMID 16246723, 25330109]; H3C2 (BioGRID) [PMID 16246723, 25330109]; H3C3 (BioGRID) [PMID 16246723, 25330109]; H3C4 (BioGRID) [PMID 16246723, 25330109]; H3C6 (BioGRID) [PMID 16246723, 25330109]; H3C7 (BioGRID) [PMID 16246723, 25330109]; H3C8 (BioGRID) [PMID 16246723, 25330109]; H4C1 (BioGRID) [PMID 27248496]; H4C11 (BioGRID) [PMID 27248496]; H4C12 (BioGRID) [PMID 27248496]; H4C13 (BioGRID) [PMID 27248496]; H4C14 (BioGRID) [PMID 27248496]; H4C15 (BioGRID) [PMID 27248496]; H4C16 (BioGRID) [PMID 27248496]; H4C2 (BioGRID) [PMID 27248496]; H4C3 (BioGRID) [PMID 27248496]; H4C4 (BioGRID) [PMID 27248496]; H4C5 (BioGRID) [PMID 27248496]; H4C6 (BioGRID) [PMID 27248496]; H4C8 (BioGRID) [PMID 27248496].
YWHAB interacts with H4C9 (BioGRID) [PMID 27248496]; HAT1 (BioGRID) [PMID 35831314]; HDAC4 (IntAct/BioGRID) [PMID 10869435, 10958686, 23752268, 24255178, 27684187, 28514442 and 3 more]; HDAC5 (IntAct/BioGRID/HPRD) [PMID 10869435, 21081666, 23752268, 24255178, 28514442, 33961781 and 1 more]; HDAC7 (IntAct/BioGRID) [PMID 17369396, 23752268, 24255178, 28514442, 33961781]; HECTD1 (IntAct/BioGRID) [PMID 17353931, 36931259]; HECTD4 (IntAct/BioGRID) [PMID 28514442, 33961781]; HES1 (IntAct/BioGRID) [PMID 21900206]; HGS (IntAct/BioGRID) [PMID 24255178]; HIBADH (HPRD) [PMID 15324660]; HIVEP1 (IntAct/BioGRID) [PMID 28514442, 33961781, 35271311]; HIVEP3 (IntAct) [PMID 34341191]; HJURP (IntAct/BioGRID) [PMID 36931259]; HNF1A (BioGRID) [PMID 18160415]; HNF4A (BIND) [PMID 14988562]; HNRNPK (BioGRID) [PMID 35831314]; HNRNPUL1 (IntAct/BioGRID) [PMID 36931259]; HOMER1 (BioGRID) [PMID 35271311]; HOMEZ (IntAct/BioGRID) [PMID 28514442, 33961781]; HOOK3 (BioGRID) [PMID 35271311]; HPCAL1 (IntAct/BioGRID) [PMID 28514442, 33961781]; HSP90AA1 (BioGRID/HPRD) [PMID 11912194, 31536960, 35831314]; HSP90AB1 (IntAct/BioGRID/HPRD) [PMID 15324660, 35831314]; HSPA1A (IntAct/BioGRID/HPRD) [PMID 11912194, 15324660]; HSPA1B (IntAct/BioGRID/HPRD) [PMID 11912194, 15324660].
YWHAB interacts with HSPA4 (BioGRID) [PMID 35831314]; HSPA5 (IntAct/BioGRID/HPRD) [PMID 15324660, 22939629]; HSPA7 (BioGRID) [PMID 15324660]; HSPA8 (BioGRID) [PMID 32687490]; HSPB1 (IntAct/BioGRID) [PMID 25277244]; HSPH1 (BioGRID) [PMID 35831314]; HTT (IntAct) [PMID 17500595, 32814053]; IFNAR1 (BioGRID) [PMID 24075985]; IGF1R (BIND/IntAct/BioGRID/HPRD) [PMID 9581554, 14651979, 15629149, 17353931]; IKBKB (HPRD) [PMID 16024783]; IMPDH2 (BioGRID) [PMID 35831314]; ING1 (IntAct/BioGRID/HPRD) [PMID 16581770]; INPP5E (IntAct/BioGRID) [PMID 28514442, 33961781, 35271311]; INPP5F (IntAct/BioGRID) [PMID 24255178, 36931259]; INSR (IntAct/HPRD) [PMID 15629149]; IPO5 (BioGRID) [PMID 35831314]; IPO9 (BioGRID) [PMID 35271311]; IQCB1 (IntAct/BioGRID) [PMID 21565611]; IQSEC2 (BioGRID) [PMID 35271311]; IRS1 (IntAct/BioGRID/HPRD) [PMID 9422753, 28514442, 30240640, 33961781]; IRS2 (IntAct/BioGRID/HPRD) [PMID 15324660, 17353931, 24255178, 28514442, 33961781, 36931259]; IRS4 (IntAct/BioGRID/HPRD) [PMID 11912194, 24255178, 25036637, 35271311, 36931259]; ISCU (IntAct) [PMID 17353931]; ISG15 (BioGRID) [PMID 33024031]; ITGA4 (BioGRID) [PMID 22623428].
YWHAB interacts with ITGB1 (IntAct/BioGRID/HPRD) [PMID 11313964]; ITGB2 (BioGRID) [PMID 11700305, 18239087]; ITGB4 (HPRD) [PMID 12919677]; ITPKB (IntAct/BioGRID) [PMID 28514442, 33961781]; ITPRID2 (IntAct/BioGRID) [PMID 28514442, 33961781, 36931259]; IVNS1ABP (IntAct/BioGRID) [PMID 36931259]; JAKMIP1 (BioGRID) [PMID 35271311]; JUN (IntAct) [PMID 25609649]; KANK1 (IntAct/BioGRID) [PMID 18458160]; KCNJ11 (BioGRID) [PMID 23772394]; KCNK15 (HPRD) [PMID 12433946]; KCNK3 (BIND/IntAct/BioGRID/HPRD) [PMID 12437930, 16155591, 23772394, 36012204]; KCNK9 (BioGRID/HPRD) [PMID 12433946, 23772394]; KCNQ5 (IntAct/BioGRID) [PMID 36931259]; KCTD15 (BioGRID) [PMID 29665387]; KDM5B (IntAct/BioGRID) [PMID 36931259]; KIAA0232 (IntAct/BioGRID) [PMID 36931259]; KIAA0930 (IntAct/BioGRID/HPRD) [PMID 15324660, 17353931, 24255178, 26186194, 28514442, 33961781 and 2 more]; KIAA1549 (BioGRID) [PMID 10931830, 15324660, 17353931, 24255178, 27034005, 27684187 and 6 more]; KIAA1671 (IntAct/BioGRID) [PMID 24255178, 36931259]; KIF13B (IntAct/BioGRID) [PMID 20194617, 28514442, 33961781, 36931259]; KIF14 (IntAct/BioGRID) [PMID 31586073, 36931259]; KIF1B (IntAct/BioGRID) [PMID 24255178, 28514442, 29395067, 33961781, 35271311, 36931259]; KIF1C (IntAct/BioGRID/HPRD) [PMID 10559254, 24255178, 28514442, 33961781, 35271311]; KIF20B (IntAct) [PMID 17353931].
YWHAB interacts with KIF21B (IntAct/BioGRID) [PMID 28514442, 33961781]; KIF23 (IntAct/BioGRID/HPRD) [PMID 15324660, 17353931, 26496610, 28514442, 31586073, 33961781 and 2 more]; KIF26B (IntAct/BioGRID) [PMID 36931259]; KIF2A (BioGRID) [PMID 35271311]; KIF5A (IntAct/BioGRID) [PMID 28514442, 33961781, 35271311]; KIF5B (IntAct/BioGRID/HPRD) [PMID 15324660, 17353931, 28514442, 33961781, 35271311, 35831314 and 1 more]; KIF5C (IntAct/BioGRID) [PMID 28514442, 33961781, 35271311]; KLC1 (IntAct/BioGRID/HPRD) [PMID 15324660, 17353931, 28514442, 33961781, 35271311, 35831314 and 1 more]; KLC2 (IntAct/BioGRID) [PMID 24255178, 28514442, 33961781, 35271311, 36931259]; KLC3 (IntAct/BioGRID) [PMID 28514442, 33961781, 35271311]; KLC4 (IntAct/BioGRID) [PMID 17353931, 24255178, 28514442, 33961781, 35271311, 36931259]; KLHDC2 (BioGRID) [PMID 35271311]; KMT2A (IntAct/BioGRID) [PMID 36931259]; KPNA4 (IntAct) [PMID 22810585]; KRAS (BioGRID) [PMID 34079125, 35271311]; KRT18 (IntAct/BioGRID/HPRD) [PMID 9524113, 36931259]; KRT77 (BioGRID) [PMID 36931259]; KRT8 (IntAct/BioGRID) [PMID 36931259]; KSR1 (IntAct/BioGRID) [PMID 24255178, 28514442, 33961781, 35271311, 36931259]; KSR2 (IntAct/BioGRID) [PMID 32707033]; LAMA2 (IntAct/BioGRID) [PMID 12364343, 12468542, 12582162]; LARP1 (IntAct/BioGRID/HPRD) [PMID 15324660, 17353931, 24255178, 35271311, 35831314, 36931259]; LATS1 (IntAct/BioGRID) [PMID 28514442, 33961781, 36931259]; LBR (IntAct/BioGRID) [PMID 15324660, 35271311]; LCA5 (IntAct/BioGRID) [PMID 26638075].
YWHAB interacts with LDHB (BioGRID) [PMID 22863883, 31536960]; LGALS9 (BioGRID) [PMID 31995728]; LIMA1 (IntAct/BioGRID) [PMID 24255178, 36931259]; LMNB1 (BioGRID) [PMID 35831314]; LMO7 (IntAct/BioGRID) [PMID 24255178, 28514442, 33961781, 35271311, 36931259]; LNP1 (BioGRID) [PMID 33961781]; LPIN3 (IntAct/BioGRID) [PMID 36931259]; LRFN1 (IntAct) [PMID 17353931, 28514442]; LRFN4 (IntAct/BioGRID) [PMID 22677168, 28514442, 33961781]; LRRK2 (IntAct/BioGRID) [PMID 20642453, 24510904, 24947832, 31046837]; LSM2 (BioGRID) [PMID 35831314]; LSM8 (BioGRID) [PMID 35831314]; LSR (IntAct/BioGRID) [PMID 15324660, 17353931, 28514442, 33961781, 36931259]; LUZP1 (IntAct/BioGRID) [PMID 24255178, 28514442, 33961781, 36931259]; LYST (IntAct/BioGRID/HPRD) [PMID 11984006, 36931259]; MACF1 (IntAct/BioGRID) [PMID 35271311, 36931259]; MACIR (IntAct/BioGRID) [PMID 28514442, 33961781, 35271311, 36931259]; MAGI1 (BioGRID) [PMID 33961781, 35271311]; MAML2 (BioGRID) [PMID 33961781, 35271311, 36931259]; MAP2 (IntAct/BioGRID) [PMID 36931259]; MAP2K1 (IntAct/BioGRID) [PMID 10409742, 17979178, 24255178, 31980649, 32707033, 35271311]; MAP2K2 (IntAct/BioGRID) [PMID 10409742, 24255178, 31980649, 32707033, 35271311]; MAP2K6 (BioGRID) [PMID 36736316]; MAP3K10 (IntAct/BioGRID) [PMID 36931259]; MAP3K2 (IntAct/BioGRID) [PMID 15324660, 17353931, 24255178, 26496610, 28514442, 32707033 and 4 more].
YWHAB interacts with MAP3K20 (IntAct/BioGRID) [PMID 24255178, 28514442, 33961781, 36931259]; MAP3K21 (IntAct/BioGRID) [PMID 17353931, 24255178, 28514442, 32707033, 33961781, 35271311 and 1 more]; MAP3K3 (IntAct/DIP/BioGRID/HPRD) [PMID 14743216, 18308725, 28514442, 33961781, 36736316, 36931259]; MAP3K5 (IntAct/BioGRID) [PMID 15023544, 21771788, 35271311]; MAP3K9 (IntAct/BioGRID) [PMID 36931259]; MAP7 (IntAct/BioGRID) [PMID 36931259]; MAP7D1 (IntAct/BioGRID) [PMID 35271311, 36931259]; MAP7D3 (IntAct/BioGRID) [PMID 36931259]; MAPK13 (IntAct) [PMID 19135240]; MAPK7 (IntAct/BioGRID/HPRD) [PMID 14679215]; MAPK8 (BioGRID) [PMID 36736316]; MAPKAP1 (IntAct/BioGRID) [PMID 28514442, 33961781, 35271311, 36931259]; MAPT (IntAct/BioGRID/HPRD) [PMID 10840038, 12176984, 26269332, 26402096, 29382714, 32812023 and 1 more]; MARCKS (BioGRID) [PMID 24981860]; MARK1 (IntAct/BioGRID) [PMID 24255178, 28514442, 33961781, 35271311, 36736316]; MARK2 (IntAct/BioGRID/HPRD) [PMID 15324659, 16959763, 24255178, 28514442, 32707033, 33961781 and 4 more]; MARK3 (IntAct/BioGRID) [PMID 15324660, 16959763, 17353931, 20642453, 24255178, 28514442 and 6 more]; MARK4 (HPRD) [PMID 14676191]; MAST1 (IntAct/BioGRID) [PMID 25852190, 35271311]; MAST2 (IntAct/BioGRID) [PMID 24255178, 28514442, 33961781, 35271311, 36931259]; MAST3 (BioGRID) [PMID 35271311]; MAST4 (IntAct/BioGRID) [PMID 36931259]; MATR3 (IntAct/BioGRID) [PMID 36931259]; MCC (BioGRID) [PMID 35271311]; MCM2 (BioGRID) [PMID 25963833].